Organism: Sus scrofa
Source: Gene Ontology annotations
Aspect: cellular component
Evidence codes: IEA electronic annotation

Genes annotated directly: part of, IEA (5):
- FCN2 (ficolin 2)
- HTRA2 (HtrA serine peptidase 2)
- MBL2 (mannose binding lectin 2)
- PLAUR (plasminogen activator, urokinase receptor)
- THBD (thrombomodulin)

Further genes annotated to more specific terms (7):
SEC11C, IMMP2L, SPCS1, SEC11A, IMMP1L, SPCS3, SPCS2

GO term: serine-type endopeptidase complex
A protein complex which is capable of serine-type endopeptidase activity.
Identifier: GO:1905370
Parent terms: is a serine-type peptidase complex; is a endopeptidase complex
Child terms with annotated genes: signal peptidase complex (5); mitochondrial inner membrane peptidase complex (2)
